Organism: Mus musculus
Source: miEAA, miRWalk GO mature

microRNAs (5):
mmu-let-7b-5p mmu-miR-124-3p mmu-miR-136-5p mmu-miR-223-3p mmu-miR-30e-5p

microRNA set: GO0021960 anterior commissure morphogenesis
